Organism: Homo sapiens
Source: CellMarker 2.0
Tissue: Colorectum
Condition: Colorectal Cancer

Marker genes (1):
- SATB2 (SATB homeobox 2): experiment (PMID 30962505)

Cell type: Cancer cell, Colorectum, Colorectal Cancer
Cell Ontology: CL:0001064
Papers: SATB2 and CDX2 are prognostic biomarkers in DNA mismatch repair protein deficient colon cancer. Modern pathology : an official journal of the United States and Canadian Academy 2019 (PMID 30962505)
